# piebaldism

Organism: Homo sapiens
Source: GenCC gene-disease validity submissions

Genes (2):
- KIT (KIT proto-oncogene, receptor tyrosine kinase): definitive (autosomal dominant, Ambry Genetics); strong (autosomal dominant, Genomics England PanelApp); strong (autosomal dominant, Labcorp Genetics (formerly Invitae)) PMID:15194144 PMID:22670867; supportive (autosomal dominant, Orphanet) PMID:22670867 PMID:25199540; 2 more
- SNAI2 (snail family transcriptional repressor 2): strong (autosomal dominant, Labcorp Genetics (formerly Invitae)) PMID:12955764 PMID:24443330; supportive (autosomal dominant, Orphanet) PMID:12955764 PMID:24443330; definitive (autosomal dominant, G2P) PMID:12955764

Identifier: MONDO:0008244
